# nuclear chromosome segregation

Organism: Arabidopsis thaliana
Source: Gene Ontology annotations
Aspect: biological process
Evidence codes: IEA electronic annotation

The process in which genetic material, in the form of nuclear chromosomes, is organized into specific structures and then physically separated and apportioned to two or more sets. Nuclear chromosome segregation begins with the condensation of chromosomes, includes chromosome separation, and ends when chromosomes have completed movement to the spindle poles.

Genes annotated directly (2):
- PPK1 (putative protein kinase 1): involved in, IEA
- ESP: involved in, IEA

Further genes annotated to more specific terms (94):
- AHP2
- ASY1 (DNA-binding HORMA family protein)
- ASY2 (DNA-binding HORMA family protein)
- ASY3 (asynaptic protein)
- AT1G03290 (ELKS/Rab6-interacting/CAST family protein)
- AT1G09200 (Histone superfamily protein)
- AT1G11060 (WAPL (Wings apart-like protein regulation of heterochromatin) protein)
- AT1G13370 (Histone superfamily protein)
- AT1G18550 (ATP binding microtubule motor family protein)
- AT1G33500 (tropomyosin)
- AT1G48360 (zinc ion binding/nucleic acid binding/hydrolase)
- AT1G61000 (kinetochore protein)
- AT1G61030 (WAPL (Wings apart-like protein regulation of heterochromatin) protein)
- AT1G75600 (Histone superfamily protein)
- AT1G78790 (centromere protein X)
- AT2G28620 (P-loop containing nucleoside triphosphate hydrolases superfamily protein)
- AT2G36200 (P-loop containing nucleoside triphosphate hydrolases superfamily protein)
- AT2G37420 (ATP binding microtubule motor family protein)
- AT3G01015 (TPX2 (targeting protein for Xklp2) protein family)
- AT3G10440 (Shugoshin C terminus)
- AT3G27360 (Histone superfamily protein)
- AT3G28370 (spindle assembly checkpoint component)
- AT3G44960 (shugoshin)
- AT3G45850 (P-loop containing nucleoside triphosphate hydrolases superfamily protein)
- AT3G56900 (Transducin/WD40 repeat-like superfamily protein)
- AT3G57060 (binding protein)
- AT3G60660 (spindle/kinetochore-associated-like protein)
- AT3G63480 (ATP binding microtubule motor family protein)
- AT4G14970 (fanconi anemia group D2 protein)
- AT4G15890 (binding protein)
- AT4G18490 (uncharacterized protein)
- AT4G24710 (pachytene checkpoint-like protein)
- AT4G40030 (Histone superfamily protein)
- AT4G40040 (Histone superfamily protein)
- AT5G04320 (Shugoshin C terminus)
- AT5G07170 (Cell cycle regulated microtubule associated protein)
- AT5G10390 (Histone superfamily protein)
- AT5G10400 (Histone superfamily protein)
- AT5G10980 (Histone superfamily protein)
- AT5G12910 (Histone superfamily protein)
- AT5G15510 (TPX2 (targeting protein for Xklp2) protein family)
- AT5G37478 (TPX2 (targeting protein for Xklp2) protein family)
- AT5G44270 (TPX2 (targeting protein for Xklp2) protein family)
- AT5G50930 (Histone superfamily protein)
- AT5G60930 (P-loop containing nucleoside triphosphate hydrolases superfamily protein)
- AT5G65360 (Histone superfamily protein)
- ATK1 (kinesin 1)
- ATM (Serine/Threonine-kinase ATM-like protein)
- ATSMC2 (Structural maintenance of chromosomes (SMC) family protein)
- ATSPO11-1 (Spo11/DNA topoisomerase VI, subunit A protein)
- ATZW10 (centromere/kinetochore protein, putative (ZW10))
- CENP-C (centromere protein C)
- CTF7 (protein CTF7)
- DMC1 (DNA repair (Rad51) family protein)
- EMB2656 (ARM repeat superfamily protein)
- EMB2795 (condensin complex subunit)
- FRA1 (P-loop containing nucleoside triphosphate hydrolases superfamily protein)
- GCP2 (gamma-tubulin complex protein 2)
- GIP1
- GIP2 (mitotic-spindle organizing 1B-like protein (DUF3743))
- HEB1 (ARM repeat superfamily protein)
- HEB2 (condensin-2 complex subunit H2-like protein)
- HEI10 (RING/U-box superfamily protein)
- HTR11 (histone 3 11)
- HTR12 (Histone superfamily protein)
- KICP-02 (ATP binding microtubule motor family protein)
- MAD1 (mitotic checkpoint family protein)
- MGH3 (male-gamete-specific histone H3)
- MIS12 (minichromosome instability 12 (mis12)-like protein)
- MMD1 (RING/FYVE/PHD zinc finger superfamily protein)
- MPS1 (multipolar spindle 1)
- MSH4 (MUTS-like protein 4)
- MSH5 (MUTS-homologue 5)
- MUS81 (Restriction endonuclease, type II-like superfamily protein)
- PHS1
- PRD1 (putative recombination initiation defect 1)
- PRD3 (putative recombination initiation defects 3)
- RBR1 (retinoblastoma-related 1)
- RCK (DNA helicase ROCK-N-ROLLERS)
- RPA1A (replication protein A 1A)
- SCC3 (sister-chromatid cohesion protein 3)
- SDS (Cyclin family protein)
- SMC2 (structural maintenance of chromosomes 2)
- SMC3 (structural maintenance of chromosome 3)
- SMG7 (Telomerase activating protein Est1)
- SPO11-2 (sporulation 11-2)
- SUN1 (SAD1/UNC-84 domain protein 1)
- SUN2 (SAD1/UNC-84 domain protein 2)
- SYN1 (Rad21/Rec8-like family protein)
- TOPII (topoisomerase II)
- TPX2
- TUBG1 (gamma-tubulin)
- ZYP1a (Myosin heavy chain-related protein)
- ZYP1b (Myosin heavy chain-related protein)

Identifier: GO:0098813
Parent terms: is a chromosome segregation
Child terms with annotated genes: sister chromatid segregation (53); meiotic chromosome segregation (47); spindle elongation (7); chromosome movement towards spindle pole (1); metaphase chromosome alignment (20)
